4-amino-4-deoxychorismate lyase activity
Escherichia coli K-12, Gene Ontology annotations

Catalysis of the reaction: 4-amino-4-deoxychorismate = 4-aminobenzoate + H+ + pyruvate.

Identifier: GO:0008696
Synonyms: aminodeoxychorismate lyase activity
Parent terms: is a oxo-acid-lyase activity
Aspect: molecular function
Evidence codes: IBA biological aspect of ancestor; IDA direct assay; IEA electronic annotation

Genes annotated directly (1):
- pabC (aminodeoxychorismate lyase): enables, IDA PMID:2071583; IDA PMID:2251281; IEA; IBA
